Organism: Mus musculus
Source: TFLink, small-scale evidence

Targets (3):
- Ccnd1 (cyclin D1): inferred by curator [TRRUST]; PMID 19841618, 29087512
- Wnt3a (WNT family member 3A): inferred by curator [TRRUST]; PMID 19841618, 29087512
- Wnt7b (WNT family member 7B): inferred by curator [TRRUST]; PMID 19841618, 29087512

Transcription factor: Foxl1 (forkhead box L1)
